# ventricular fibrillation

Organism: Homo sapiens
Source: Harmonizome dataset HPO Gene-Disease Associations
Set type: phenotype
Association: gene-phenotype associations by mapping disease genes to disease phenotypes
Measurement: association by data aggregation

Uncontrolled contractions of muscles fibers in the left ventricle not producing contraction of the left ventricle. Ventricular fibrillation usually begins with a ventricular premature contraction and a short run of rapid ventricular tachycardia degenerating into uncoordinating ventricular fibrillations. (Human Phenotype Ontology, HP_0001663)

Genes (10):
- SCN1B (sodium voltage-gated channel beta subunit 1)
- KCNE1 (potassium voltage-gated channel subfamily E regulatory subunit 1)
- KCNE2 (potassium voltage-gated channel subfamily E regulatory subunit 2)
- SCN5A (sodium voltage-gated channel alpha subunit 5)
- KCNQ1 (potassium voltage-gated channel subfamily Q member 1)
- KCNH2 (potassium voltage-gated channel subfamily H member 2)
- KCNE3 (potassium voltage-gated channel subfamily E regulatory subunit 3)
- DSP (desmoplakin)
- GPD1L (glycerol-3-phosphate dehydrogenase 1 like)
- DPP6 (dipeptidyl peptidase like 6)

Link: http://compbio.charite.de/hpoweb/showterm?id=HP:0001663
